Organism: Mus musculus
Source: miEAA, miRTarBase mature

microRNAs (1):
- mmu-let-7b-5p

microRNA set: Scara3
